eukaryotic 43S preinitiation complex
Homo sapiens, miEAA, miRPathDB GO Cellular component mature

microRNAs (7):
hsa-miR-155-5p, hsa-miR-3937, hsa-miR-3136-3p, hsa-miR-92a-3p, hsa-miR-7155-3p, hsa-miR-16-5p, hsa-miR-615-3p
